Organism: Homo sapiens
Source: Harmonizome dataset Pathway Commons Protein-Protein Interactions
Set type: interacting protein
Association: protein-protein associations from low-throughput or high-throughput protein-protein interaction data
Measurement: association by data aggregation

Genes (369):
ACTA2, ACTB, ACTBL2, AGO1, AGO2, AGO3, AHCY, AIFM1, ALB, ALDH1B1, ALDH3A2, AMPD1, ANXA6, APOBEC3B, ATG3, ATG4A, ATG4B, ATG7, ATP1A1, ATP5F1A, ATP5F1B, ATP6V1A, BAG4, BEND5, BUB3,
C18orf32, C1QBP, CAD, CCT2, CCT4, CCT5, CCT6A, CCT7, CCT8, CDC25A, CFL1, CHRAC1, CHTOP, CIZ1, CKB, CLINT1, CLTC, CLTCL1, COPB1, COXFA4, CPSF6, CSNK2A1, CSNK2A2, CSTB, CTPS1,
CUTA, CYP2C8, DAP3, DARS1, DAZAP1, DDX1, DDX17, DDX20, DDX3X, DDX5, DENND3, DGAT2L7P, DHX15, DHX8, DHX9, DLAT, DLD, DNAJA1, DNAJC10, DNAJC7, DOCK7, DSP, DYNC1H1, EEF1A1, EEF1A2,
EEF1G, EEF2, EFTUD2, EIF5A, EIF5A2, ELAVL1, ENO2, EPRS1, ERH, EWSR1, EXOSC2, F8, FASN, FLG2, FLNC, FOLH1, FOXK1, FOXK2, FUS, FYCO1, GABARAP, GABARAPL2, GAPDH, GART, GFAP,
GMDS, GMPS, GOT1, GRB2, GRWD1, GSTP1, H2BC21, HACD3, HADHA, HADHB, HNRNPA0, HNRNPA1, HNRNPA2B1, HNRNPA3, HNRNPAB, HNRNPC, HNRNPCL1, HNRNPD, HNRNPDL, HNRNPF, HNRNPH1, HNRNPH2, HNRNPH3, HNRNPK, HNRNPL,
HNRNPM, HNRNPR, HNRNPU, HNRNPUL1, HNRNPUL2, HPRT1, HSP90AA1, HSP90AB1, HSP90AB2P, HSPA1B, HSPA1L, HSPA4, HSPA4L, HSPA5, HSPA6, HSPA7, HSPA8, HSPA9, HSPB1, HSPH1, IGF2BP1, ILF2, ILF3, IQCB1, IQGAP2,
IQSEC1, IRS4, KEAP1, KHDRBS1, KHSRP, KLHL12, KPNA2, KRT1, KRT10, KRT13, KRT14, KRT2, KRT24, KRT27, KRT5, KRT71, KRT75, KRT9, KYAT3, LGALS3BP, LRRC47, LTV1, LYRM1, MAP1A, MAP1B,
MAP1LC3A, MAP1S, MAP4, MAP7D1, MARS1, MAT2A, MATR3, MCCC2, MCM3, MDH2, MIF, MOV10, MRPS11, MRPS14, MRPS22, MSH6, MTHFD1, MTHFD1L, MTPN, MYCBP2, MYLIP, MYO1B, NAP1L1, NCOA5, NEK1,
NFKB1, NIPSNAP1, NIPSNAP2, NME1, NONO, NPM1, NSMAF, NUCLEOLIN, NUP214, OAT, PABPC1, PCMT1, PCNA, PDCD6, PDCD6IP, PDIA3, PDIA6, PDXK, PEF1, PHGDH, PKM, PLOD1, PLOD3, PNP, POFUT2,
PPA1, PPIA, PPP1CC, PRDX1, PRDX2, PRDX3, PRDX6, PRKAR2A, PRKCI, PRKDC, PRPF38B, PRPF39, PRPF6, PSMB5, PTBP1, PURA, RAB1A, RASSF1, RASSF5, RBBP6, RBM12B, RBM14, RBM15, RBM15B, RBM22,
RBM3, RBMX, RBMXL2, RCBTB1, RCC2, RELB, RNPS1, RPL11, RPL13, RPL14, RPL18, RPL18A, RPL21, RPL3, RPL31, RPL38, RPL4, RPL5, RPL6, RPL8, RPLP0, RPLP1, RPLP2, RPS13, RPS14,
RPS16, RPS17, RPS2, RPS20, RPS3, RPS4X, RPS8, RPS9, RRP1, RTCB, RUVBL1, RUVBL2, S100A9, SAFB, SAFB2, SAMHD1, SDHA, SEC23A, SEC24B, SEC61A1, SERBP1, SET, SF3A1, SF3B3, SFPQ,
SLC25A13, SLC25A3, SLC25A5, SLC25A6, SMARCC2, SNRNP200, SNRPC, SNRPD1, SNRPD3, SNRPE, SNRPG, SPTAN1, SPTBN1, SQSTM1, SRP9, SRPX, SRRM2, SRRT, SRSF1, SRSF10, SRSF2, SRSF3, SRSF4, SRSF7, SRSF9,
SSBP1, SSR4, STK3, STK4, STRBP, SYNCRIP, TAF15, TARDBP, TCP1, TECR, TFG, THOC6, TIA1, TIAL1, TIMM50, TMEM160, TNRC6B, TPR, TRA2A, TRAP1, TRIM21, TRIM28, TRIM41, TUBA1C, TUBA3C,
TUBA4A, TUBB, TUBB1, TUBB2A, TUBB4B, TUFM, TXN, UBA52, UBC, UBE2H, UBE2L3, UROD, VIM, XRN2, YAE1, YLPM1, ZCCHC8, ZNF326, ZNF638

Gene set: MTAP
methylthioadenosine phosphorylase. This gene encodes an enzyme that plays a major role in polyamine metabolism and is important for the salvage of both adenine and methionine. The encoded enzyme is deficient in many cancers because this gene and the tumor suppressor p16 gene are co-deleted. Multiple alternatively spliced transcript variants have been described for this gene, but their full-length natures remain unknown. [provided by RefSeq, Jul 2008] (NCBI Entrez Gene Database, 4507)
Link: http://www.ncbi.nlm.nih.gov/gene/4507
